Organism: Homo sapiens
Source: miEAA, miRPathDB GO Biological process mature

microRNAs (29):
- hsa-let-7b-5p
- hsa-miR-1-3p
- hsa-miR-100-5p
- hsa-miR-125b-5p
- hsa-miR-149-5p
- hsa-miR-15b-5p
- hsa-miR-16-5p
- hsa-miR-186-5p
- hsa-miR-193b-3p
- hsa-miR-19b-3p
- hsa-miR-218-5p
- hsa-miR-222-3p
- hsa-miR-27b-3p
- hsa-miR-30a-3p
- hsa-miR-34a-5p
- hsa-miR-376a-2-5p
- hsa-miR-378a-3p
- hsa-miR-4444
- hsa-miR-4724-3p
- hsa-miR-484
- hsa-miR-5007-3p
- hsa-miR-517a-3p
- hsa-miR-517b-3p
- hsa-miR-517c-3p
- hsa-miR-548c-3p
- hsa-miR-5681a
- hsa-miR-615-3p
- hsa-miR-652-3p
- hsa-miR-92a-3p

microRNA set: RNA localization
